GO term: skeletal muscle tissue growth
Species: Bos taurus
Database: Gene Ontology annotations
Description: The increase in size or mass of a skeletal muscle. This may be due to a change in the fiber number or size.
Identifier: GO:0048630
Parent terms: is a developmental growth; part of skeletal muscle tissue development
Aspect: biological process
Evidence codes: IEA electronic annotation

Genes annotated directly (3):
- VPS54 (VPS54 subunit of GARP complex): involved in, IEA
- DLL1 (delta like canonical Notch ligand 1): involved in, IEA
- CHRND (cholinergic receptor nicotinic delta subunit): involved in, IEA
